Set: MP_ABNORMAL_TYPE_I_PNEUMOCYTE_MORPHOLOGY
Species: Mus musculus
Database: MSigDB 2026.2.Mm, Mammalian Phenotype Ontology
Description: any structural anomaly of the flattened, branched squamous cells that covers more than 98 percent of the alveolar surface, and have thin (50-100 nm) cytoplasmic extensions to form the air-blood barrier essential for normal gas exchange
Exact source: MP:0002274

Members (13):
- Abca3 (ATP-binding cassette, sub-family A member 3)
- Cby1 (chibby family member 1, beta catenin antagonist)
- Cited2 (Cbp/p300-interacting transactivator, with Glu/Asp-rich carboxy-terminal domain, 2)
- Dhcr7 (7-dehydrocholesterol reductase)
- Emb (embigin)
- Fstl1 (follistatin-like 1)
- Nr3c1 (nuclear receptor subfamily 3, group C, member 1)
- Pdpn (podoplanin)
- Pthlh (parathyroid hormone-like peptide)
- Snx5 (sorting nexin 5)
- Trip11 (thyroid hormone receptor interactor 11)
- Wfdc2 (WAP four-disulfide core domain 2)
- Wnt7b (WNT family member 7B)
